NADH pyrophosphatase activity
Xenopus tropicalis, Gene Ontology annotations

Catalysis of the reaction: NADH + H2O = AMP + NMNH + 2 H+.

Identifier: GO:0035529
Synonyms: NADH diphosphatase activity; NADH pyrophosphohydrolase activity
Parent terms: is a dinucleotide phosphatase activity
Aspect: molecular function
Evidence codes: IBA biological aspect of ancestor

Genes annotated directly (3):
- nudt6 (nudix hydrolase 6): enables, IBA
- nudt17 (nudix hydrolase 17): enables, IBA
- nudt12 (nudix hydrolase 12): enables, IBA
